GO term: low-density lipoprotein particle
Species: Rattus norvegicus
Database: Gene Ontology annotations
Description: A lipoprotein particle, rich in cholesterol esters and low in triglycerides that is typically composed of APOB100 and APOE and has a density of 1.02-1.06 g/ml and a diameter of between 20-25 nm. LDL particles are formed from VLDL particles (via IDL) by the loss of triglyceride and gain of cholesterol ester. They transport endogenous cholesterol (and to some extent triglycerides) from peripheral tissues back to the liver.
Identifier: GO:0034362
Synonyms: LDL complex; LDL particle; low-density lipoprotein complex
Parent terms: is a plasma lipoprotein particle
Aspect: cellular component
Evidence codes: IBA biological aspect of ancestor; IDA direct assay; IEA electronic annotation; ISO sequence orthology

Genes annotated directly (9):
- Apoa1 (apolipoprotein A1): part of, IDA PMID:9211985; IBA
- Apoa4 (apolipoprotein A4): part of, IBA
- Apob (apolipoprotein B): part of, IDA PMID:2429674; IBA; ISO
- Apoc2 (apolipoprotein C2): part of, IBA; ISO
- Apoe (apolipoprotein E): part of, IDA PMID:7119568; IDA PMID:9211985; IBA; IEA; 1 more
- Apom (apolipoprotein M): part of, IBA; ISO
- App (amyloid beta precursor protein): part of, ISO
- Pla2g7 (phospholipase A2 group VII): part of, IEA; ISO
- Selenos (selenoprotein S): part of, ISO

Shown not to apply (1):
- Apoa5 (apolipoprotein A5): part of, ISO
